Organism: Rattus norvegicus
Source: Rat Genome Database Pathway Ontology annotations
Evidence codes: ISO sequence orthology

Genes annotated directly: ISO from SMPDB (4):
Ace, Agt, Agtr1a, Ren

Pathway: irbesartan pharmacodynamics pathway
The pathway of irbesartan-target interaction and of the biochemical or physiological responses to drug. The drug is an antagonist of the angiotensin II receptor type 1. Genetic variations can cause differences in the response of the organism to the drug.
Identifier: PW:0001984
Parent terms: is a irbesartan drug pathway
